Disease: Stargardt disease
Species: Homo sapiens
Database: Orphanet rare diseases and associated genes
Description: A rare ophthalmic disorder that is usually characterized by a progressive loss of central vision associated with irregular macular and perimacular yellow-white fundus flecks, and a so-called ''beaten bronze'' atrophic central macular lesion.
Identifier: ORPHA:827
Parent terms: is a Rare genetic isolated progressive predominantly macular disorder; is a Rare genetic isolated progressive generalized retinal disorder; is a Rare isolated progressive generalized retinal disorder; is a Rare isolated progressive predominantly macular disorder

Associated genes (5):
- ABCA4 (ATP binding cassette subfamily A member 4): disease-causing germline mutation(s), PMID:20633576
- CNGB3 (cyclic nucleotide gated channel subunit beta 3): candidate gene tested, (not yet assessed) PMID:15712225
- ELOVL4 (ELOVL fatty acid elongase 4): disease-causing germline mutation(s), PMID:20633576
- PROM1 (prominin 1): disease-causing germline mutation(s), PMID:18654668
- PRPH2 (peripherin 2): candidate gene tested, (not yet assessed)
